Organism: Homo sapiens
Source: Harmonizome dataset GeneRIF Biological Term Annotations
Set type: biological term
Association: gene-biological term associations from literature-supported statements describing functions of genes
Measurement: association by literature curation

Genes (7):
ATF2 CCDC28B MAPK14 MAPKAP1 MTOR PCBP2 RICTOR

Gene set: sin1
